Bethlem myopathy 2
Homo sapiens, Alliance of Genome Resources disease annotations

A Bethlem myopathy characterized by congenital hypotonia, myopathy and delayed motor development with eventual ambulation that has material basis in heterozygous mutation in the COL12A1 gene on chromosome 6q.

Identifier: DOID:0061201
Synonyms: BTHLM2; EDS, myopathic type; EDSMYP; EHLERS-DANLOS SYNDROME, MYOPATHIC TYPE
Parent terms: is a Bethlem myopathy; is a autosomal dominant disease
Evidence codes: IAGP association of genotype and phenotype

Associated genes (1):
- COL12A1 (collagen type XII alpha 1 chain): implicated, IAGP
